Proteinuria
Homo sapiens, PanelApp Australia gene panels (green: diagnostic grade; amber: borderline; red: low evidence)

To be used in individuals with suspected nephrotic syndrome and related conditions, part of the Renal Glomerular Disease Superpanel. 09/01/2020: This panel has been compared with the Genomics England PanelApp Proteinuric Renal Disease panel and all discrepancies have been reviewed and resolved by Chirag Patel and Zornitza Stark, with reciprocal reviews provided to Genomics England.

Parent terms: is a Renal and urinary tract disorders

Genes on the panel (90):
- ACTN4 (actinin alpha 4): green, (monoallelic; Glomerulosclerosis, focal segmental, 1, MIM#603278) PMID:26740551 PMID:22351778
- ALMS1 (ALMS1 centrosome and basal body associated protein): green, (unknown)
- AMN (amnion associated transmembrane protein): green, (biallelic; Megaloblastic anemia-1, Norwegian type, MIM#261100) PMID:15024727
- ANLN (anillin, actin binding protein): amber, (monoallelic; Focal segmental glomerulosclerosis 8, OMIM #616032) PMID:24676636 PMID:30002222
- APOE (apolipoprotein E): green, (monoallelic; Lipoprotein glomerulopathy, MIM#611771) PMID:18077821 PMID:28966924
- APOL1 (apolipoprotein L1): amber, (biallelic; {Glomerulosclerosis, focal segmental, 4, susceptibility to}, MIM#612551) PMID:20647424 PMID:24206458
- ARHGAP24 (Rho GTPase activating protein 24): red, (monoallelic; FSGS, MONDO:0005363, ARHGAP24-related) PMID:21911940
- ARHGDIA (Rho GDP dissociation inhibitor alpha): green, (unknown)
- AVIL (advillin): green, (biallelic; Nephrotic syndrome, type 21 MONDO:0032826) PMID:29058690
- CD151 (CD151 molecule (Raph blood group)): green, (biallelic; Nephropathy with pretibial epidermolysis bullosa and deafness, MIM#609057) PMID:15265795 PMID:29138120
- CD2AP (CD2 associated protein): green, (both monoallelic and biallelic (but biallelic mutations cause a more severe disease form); focal segmental glomerulosclerosis 3, susceptibility to MONDO:0011917) PMID:30612599 PMID:17713465
- CLCN5 (Cl-/H+ antiporter 5): green, (x-linked; Dent disease, MIM#300009; Proteinuria, low molecular weight, with hypercalciuric nephrocalcinosis, MIM#308990)
- COL4A3 (collagen type IV alpha 3 chain): green, (unknown)
- COL4A4 (collagen type IV alpha 4 chain): green, (unknown)
- COL4A5 (collagen type IV alpha 5 chain): green, (x-linked; Alport syndrome 1, X-linked, MIM# 301050)
- COQ2 (coenzyme Q2, polyprenyltransferase): green, (biallelic; Coenzyme Q10 deficiency, primary, 1, MIM# 607426; MONDO:0011829) PMID:16400613 PMID:17332895
- COQ6 (coenzyme Q6, monooxygenase): green, (unknown)
- COQ8A (coenzyme Q8A): red, (unknown; Coenzyme Q10 deficiency, primary, 4, MIM#612016)
- COQ8B (coenzyme Q8B): green, (biallelic; Nephrotic syndrome, type 9, MIM#615573) PMID:24270420
- CRB2 (crumbs cell polarity complex component 2): green, (biallelic; Ventriculomegaly with cystic kidney disease, MIM# 219730) PMID:25557780 PMID:33687977
- CUBN (cubilin): green, (unknown)
- DAAM2 (dishevelled associated activator of morphogenesis 2): green, (biallelic; Nephrotic syndrome, type 24, MIM# 619263; steroid-resistant nephrotic syndrome (SRNS)) PMID:33232676 PMID:38860410
- DGKE (diacylglycerol kinase epsilon): green, (biallelic; Nephrotic syndrome, type 7, MIM# 615008) PMID:23274426 PMID:23542698
- DLC1 (DLC1 Rho GTPase activating protein): green, (biallelic; Neprhotic syndrome) PMID:29773874
- EHD1 (EH domain containing 1): amber, (biallelic; Inherited renal tubular disease, MONDO:0015962, EHD1-related) PMID:35149593
- EMP2 (epithelial membrane protein 2): amber, (biallelic; nephrotic syndrome, type 10 MONDO:0014373) PMID:24814193 PMID:31508419
- FAT1 (FAT atypical cadherin 1): green, (biallelic; Focal segmental glomerulosclerosis (MONDO:0100313), FAT1-related) PMID:30862798 PMID:26905694
- FN1 (fibronectin 1): green, (monoallelic; Glomerulopathy with fibronectin deposits 2, MIM#	601894) PMID:18268355
- GLA (galactosidase alpha): green, (x-linked; Fabry disease, MIM#	301500) PMID:18033242
- GON7 (GON7 subunit of KEOPS complex): green, (biallelic; Galloway-Mowat syndrome 9, MIM# 619603) PMID:31481669
- IL1RAP (interleukin 1 receptor accessory protein): red, (biallelic; Steroid-sensitive nephrotic syndrome) PMID:31954058
- INF2 (inverted formin 2): green, (monoallelic; Charcot-Marie-Tooth disease, dominant intermediate E, MIM# 614455; Glomerulosclerosis, focal segmental, 5, MIM# 613237) PMID:22187985 PMID:30680856
- ITGA3 (integrin subunit alpha 3): green, (biallelic; Interstitial lung disease, nephrotic syndrome, and epidermolysis bullosa, congenital, MIM# 614748) PMID:22512483 PMID:25810266
- ITGB4 (integrin subunit beta 4): red, (biallelic; Epidermolysis bullosa, junctional, with pyloric atresia, MIM#226730) PMID:10873890
- ITSN1 (intersectin 1): green, (biallelic; Nephrotic syndrome)
- ITSN2 (intersectin 2): green, (biallelic; Nephrotic syndrome)
- KANK1 (KN motif and ankyrin repeat domains 1): red, (biallelic; Nephrotic syndrome) PMID:25961457
- KANK2 (KN motif and ankyrin repeat domains 2): green, (biallelic; Nephrotic syndrome, type 16, MIM#617783) PMID:25961457
- KANK4 (KN motif and ankyrin repeat domains 4): red, (biallelic) PMID:25961457
- KAT2B (lysine acetyltransferase 2B): red, (biallelic; steroid-resistant nephrotic syndrome MONDO:0044765, KAT2B-related) PMID:39366742
- KIRREL1 (kirre like nephrin family adhesion molecule 1): amber, (biallelic; Nephrotic syndrome, type 23, MIM# 619201) PMID:31472902
- LAGE3 (L antigen family member 3): green, (x-linked; Galloway-Mowat syndrome 2, X-linked, MIM# 301006) PMID:28805828
- LAMA5 (laminin subunit alpha 5): green, (biallelic; Nephrotic syndrome, type 26 620049) PMID:29534211 PMID:16790509
- LAMB2 (laminin subunit beta 2): green, (biallelic; Pierson syndrome, MIM# 609049; Nephrotic syndrome, type 5, with or without ocular abnormalities, MIM# 614199) PMID:14136829 PMID:15372515
- LCAT (lecithin-cholesterol acyltransferase): green, (biallelic; Norum disease, MIM#	245900)
- LMNA (lamin A/C): red, (monoallelic; Familial partial lipodystrophy; FSGS) PMID:24080738
- LMX1B (LIM homeobox transcription factor 1 beta): green, (monoallelic; Nail-patella syndrome (MIM#161200), MONDO:0008061; LMX1B-related nephropathy) PMID:27450397 PMID:32457516
- LRP2 (LDL receptor related protein 2): green, (biallelic; Donnai-Barrow syndrome, MIM#222448)
- MAFB (MAF bZIP transcription factor B): green, (monoallelic; Multicentric carpotarsal osteolysis syndrome, OMIM#166300) PMID:29396697
- MAGI2 (membrane associated guanylate kinase, WW and PDZ domain containing 2): green, (biallelic; Nephrotic syndrome, type 15, MIM# 617609) PMID:27932480 PMID:25108225
- MEFV (MEFV innate immunity regulator, pyrin): amber, (biallelic; Familial Mediterranean fever MIM#134610; Familial Mediterranean fever MIM#249100)
- MYH9 (myosin heavy chain 9): green, (unknown)
- MYO1E (myosin IE): green, (biallelic; Glomerulosclerosis, focal segmental, 6, MIM# 614131) PMID:21756023 PMID:31520189
- NOS1AP (nitric oxide synthase 1 adaptor protein): green, (biallelic; Nephrotic syndrome, type 22, MIM# 619155)
- NPHS1 (NPHS1 adhesion molecule, nephrin): green, (unknown)
- NPHS2 (NPHS2 stomatin family member, podocin): green, (biallelic; Nephrotic syndrome, type 2 (MIM#600995), AR) PMID:32467597 PMID:30260545
- NUP107 (nucleoporin 107): green, (biallelic; Galloway-Mowat syndrome 7, MIM# 618348) PMID:28280135 PMID:28117080
- NUP133 (nucleoporin 133): green, (biallelic; Nephrotic syndrome, type 18, MIM#618177) PMID:30179222
- NUP160 (nucleoporin 160): green, (biallelic; Nephrotic syndrome, type 19, MIM#618178) PMID:30179222
- NUP205 (nucleoporin 205): amber, (biallelic; Nephrotic syndrome, type 13, MIM#616893) PMID:26878725 PMID:31306055
- NUP37 (nucleoporin 37): red, (biallelic; Nephrotic syndrome) PMID:30179222
- NUP85 (nucleoporin 85): green, (biallelic; Nephrotic syndrome, type 17, MIM#618176) PMID:30179222
- NUP93 (nucleoporin 93): green, (biallelic; Nephrotic syndrome, type 12, MIM#616892) PMID:26878725
- OCRL (OCRL inositol polyphosphate-5-phosphatase): green, (x-linked; Dent disease 2, MIM#300555; Lowe syndrome, MIM#309000)
- OSGEP (O-sialoglycoprotein endopeptidase): green, (biallelic; Galloway-Mowat syndrome 3, MIM# 617729) PMID:28805828 PMID:28272532
- P3H2 (prolyl 3-hydroxylase 2): green, (biallelic; Myopia, high, with cataract and vitreoretinal degeneration (MIM# 614292); Proteinuria, P3H2-related MONDO:0003634) PMID:35499085
- PAX2 (paired box 2): green, (monoallelic; Glomerulosclerosis, focal segmental, 7, MIM#616002) PMID:24676634
- PDSS2 (decaprenyl diphosphate synthase subunit 2): green, (unknown)
- PLCE1 (phospholipase C epsilon 1): green, (biallelic; Nephrotic syndrome, type 3, MIM# 610725) PMID:17086182 PMID:18065803
- PODXL (podocalyxin like): green, (both monoallelic and biallelic; Nephrotic syndrome)
- PRDM15 (PR/SET domain 15): amber, (biallelic; Steroid resistant nephrotic syndrome) PMID:31950080
- PTPRO (protein tyrosine phosphatase receptor type O): green, (biallelic; Nephrotic syndrome, type 6, MIM# 614196) PMID:21722858 PMID:34546508
- RCAN1 (regulator of calcineurin 1): amber, (monoallelic; Focal segmental glomerulosclerosis MONDO:0100313, RCAN1-related) PMID:33863784
- SCARB2 (scavenger receptor class B member 2): green, (biallelic; Progressive Myoclonus Epilepsy, MONDO:0020074; Epilepsy, progressive myoclonic 4, with or without renal failure, MIM #254900) PMID:18308289 PMID:18424452
- SGPL1 (sphingosine-1-phosphate lyase 1): green, (biallelic; RENI syndrome (MIM#617575)) PMID:28165343 PMID:28165339
- SMARCAL1 (SNF2 related chromatin remodeling annealing helicase 1): green, (unknown)
- SPRY2 (sprouty RTK signaling antagonist 2): red, (monoallelic; {?IgA nephropathy, susceptibility to, 3}	MIM#616818) PMID:25782674
- SYNPO2 (synaptopodin 2): red, (biallelic; Nephrotic Syndrome MONDO:0005377) PMID:36847718 PMID:33615072
- TBC1D8B (TBC1 domain family member 8B): green, (x-linked; Nephrotic syndrome, type 20, MIM# 301028) PMID:30661770
- TNS2 (tensin 2): green, (biallelic; Nephrotic syndrome) PMID:29773874
- TP53RK (TP53 regulating kinase): green, (biallelic; Galloway-Mowat syndrome 4, MIM# 617730) PMID:28805828 PMID:30053862
- TPRKB (TP53RK binding protein): green, (biallelic; Galloway-Mowat syndrome 5, OMIM #617731) PMID:28805828 PMID:30053862
- TRIM8 (tripartite motif containing 8): green, (monoallelic; Focal segmental glomerulosclerosis and neurodevelopmental syndrome, MIM# 619428; Intellectual disability) PMID:30244534 PMID:32193649
- TRPC6 (transient receptor potential cation channel subfamily C member 6): green, (monoallelic; Glomerulosclerosis, focal segmental, 2, MIM# 603965) PMID:15879175 PMID:15924139
- TTC21B (tetratricopeptide repeat domain 21B): green, (biallelic; Glomerular disorder (MONDO:0019722), TTC21B-related) PMID:35289079 PMID:26940125
- WDR4 (WDR4 tRNA N7-guanosine methyltransferase non-catalytic subunit): green, (biallelic; Galloway-Mowat syndrome 6, OMIM #618347)
- WDR73 (WD repeat domain 73): green, (unknown)
- WT1 (WT1 transcription factor): green, (monoallelic; Denys-Drash syndrome, MIM# 194080; Frasier syndrome, MIM#136680)
- XPO5 (exportin 5): red, (biallelic; Nephrotic syndrome) PMID:26878725
- YRDC (yrdC N6-threonylcarbamoyltransferase domain containing): green, (biallelic; Galloway-Mowat syndrome) PMID:31481669
